Organism: Pseudomonas aeruginosa PAO1
Source: iModulonDB, dataset precise411
Method: independent component analysis of an RNA expression compendium
Expression variance explained: 0.45%

Member genes:
- coxB (PA0105): cytochrome C oxidase subunit II [Energy production and conversion]
- coxA (PA0106): cytochrome C oxidase subunit I [Energy production and conversion]
- PA0107: cytochrome C oxidase assembly protein [Post-translational modification, protein turnover,and chaperones]
- coIII (PA0108): cytochrome C oxidase subunit III [Energy production and conversion]
- PA0110: hypothetical protein [Function unknown]
- PA0111: hypothetical protein [Function unknown]
- PA0112: hypothetical protein [Post-translational modification, protein turnover,and chaperones]
- PA0113: protoheme IX farnesyltransferase [Post-translational modification, protein turnover,and chaperones]
- PA0541: hypothetical protein [Energy production and conversion]
- PA0713: hypothetical protein [Function unknown]
- PA1123: hypothetical protein [Function unknown]
- PA1190: hypothetical protein [Function unknown]
- ccmB (PA1476): heme exporter protein CcmB [Intracellular trafficking, secretion, and vesicular transport]
- ccmG (PA1481): cytochrome c-type biogenesis protein CcmG [Energy production and conversion]
- PA1549: cation-transporting P-type ATPase [Inorganic ion transport and metabolism]
- PA1550: hypothetical protein [Function unknown]
- PA1551: ferredoxin [Energy production and conversion]
- PA1852: hypothetical protein
- PA2381: hypothetical protein [Function unknown]
- PA2429: hypothetical protein
- PA3499: hypothetical protein [Translation, ribosomal structure and biogenesis]
- PA3784: hypothetical protein
- PA3785: hypothetical protein [Function unknown]
- PA3786: hypothetical protein [Function unknown]
- PA3791: hypothetical protein [Function unknown]
- PA3928: hypothetical protein [Function unknown]
- cioB (PA3929): cyanide insensitive terminal oxidase [Energy production and conversion]
- cioA (PA3930): cyanide insensitive terminal oxidase [Energy production and conversion]
- PA4131: iron-sulfur protein [Energy production and conversion]
- PA4863: hypothetical protein [Transcription]
- PA4866: hypothetical protein [Cell wall/membrane/envelope biogenesis]

iModulon: RoxR iModulon
Regulator: RoxR
Function: Cytochrome oxidases
Category: Energy Metabolism
Overlap with the known regulon: precision 10%, recall 100%
